GO term: CENP-A containing chromatin
Species: Nakaseomyces glabratus CBS 138
Database: Gene Ontology annotations
Description: The specialized chromatin located in the centromeric core region or the entire centromeric region in organisms with point centromeres, which is enriched for CENP-A-containing nucleosomes. This chromatin forms a 3-dimensional structure which provides a platform for kinetochore assembly and microtubule attachment.
Identifier: GO:0061638
Synonyms: centromeric core region chromatin; chromatin containing CENP-A
Parent terms: is a chromatin; part of chromosome, centromeric core domain
Aspect: cellular component
Evidence codes: IEA electronic annotation

Genes annotated directly (3):
- CAGL0M09559g: located in, IEA
- GLC7 (type 1 serine/threonine-protein phosphatase catalytic subunit GLC7): located in, IEA
- CAGL0K06325g: located in, IEA
